Gene set: 12115547-Table3
Species: Homo sapiens
Database: Harmonizome dataset GeneSigDB Published Gene Signatures
Study: PMID:12115547
Link: http://genesigdb.org/genesigdb/signaturedetail.jsp?signatureId=12115547-Table3
Set type: PubMedID
Association: gene-PubMedID associations by PubMedID of publication reporting gene signature
Measurement: association by data aggregation

Genes (59):
- ADD3 (adducin 3)
- AKAP12 (A-kinase anchoring protein 12)
- APC (APC regulator of Wnt signaling pathway)
- AREG (amphiregulin)
- AURKA (aurora kinase A)
- BIK (BCL2 interacting killer)
- BMP2 (bone morphogenetic protein 2)
- BMP3 (bone morphogenetic protein 3)
- CCL16 (C-C motif chemokine ligand 16)
- CCN2 (cellular communication network factor 2)
- CD70 (CD70 molecule)
- CDC16 (cell division cycle 16)
- CDK7 (cyclin dependent kinase 7)
- CHD3 (chromodomain helicase DNA binding protein 3)
- CHRM4 (cholinergic receptor muscarinic 4)
- COL4A2 (collagen type IV alpha 2 chain)
- CTNNA2 (catenin alpha 2)
- CXCL12 (C-X-C motif chemokine ligand 12)
- CXCL13 (C-X-C motif chemokine ligand 13)
- DSC2 (desmocollin 2)
- DUSP2 (dual specificity phosphatase 2)
- DYRK2 (dual specificity tyrosine phosphorylation regulated kinase 2)
- E2F5 (E2F transcription factor 5)
- ENDOU (endonuclease, poly(U) specific)
- GAS2 (growth arrest specific 2)
- GDF10 (growth differentiation factor 10)
- GDF15 (growth differentiation factor 15)
- IFITM2 (interferon induced transmembrane protein 2)
- IGFBP4 (insulin like growth factor binding protein 4)
- IL11 (interleukin 11)
- IL4 (interleukin 4)
- ITGA9 (integrin subunit alpha 9)
- KRT8 (keratin 8)
- MAP1B (microtubule associated protein 1B)
- MARK3 (microtubule affinity regulating kinase 3)
- MMP13 (matrix metallopeptidase 13)
- NFKB2 (nuclear factor kappa B subunit 2)
- NME3 (NME/NM23 nucleoside diphosphate kinase 3)
- OAS1 (2'-5'-oligoadenylate synthetase 1)
- PDGFRA (platelet derived growth factor receptor alpha)
- PDIA3 (protein disulfide isomerase family A member 3)
- PKN1 (protein kinase N1)
- RAN (RAN, member RAS oncogene family)
- RELA (RELA proto-oncogene, NF-kB subunit)
- RRM1 (ribonucleotide reductase catalytic subunit M1)
- SIVA1 (SIVA1 apoptosis inducing factor)
- SLAMF1 (signaling lymphocytic activation molecule family member 1)
- SLC1A1 (solute carrier family 1 member 1)
- SORL1 (sortilin related receptor 1)
- ST3GAL1 (ST3 beta-galactoside alpha-2,3-sialyltransferase 1)
- TAX1BP1 (Tax1 binding protein 1)
- TDG (thymine DNA glycosylase)
- TERT (telomerase reverse transcriptase)
- TFDP1 (transcription factor Dp-1)
- TNFRSF10A (TNF receptor superfamily member 10a)
- TNFSF10 (TNF superfamily member 10)
- TNR (tenascin R)
- VCAN (versican)
- VHL (von Hippel-Lindau tumor suppressor)
